Lung_Miyanaga08_19genes
Homo sapiens, GeneSigDB

Table 1. Factors associated with TSA sensitivity based on expression profiles  sensitivity  and pathway analyses in the 16 NSCLC cell line panel and their functions

Tissue: Lung
Study organism: Human
Platform: affy_U133A
Source paper: PMID 18606719, Table11

Genes (18):
- DCAF16 (DDB1 and CUL4 associated factor 16)
- PSME2 (proteasome activator subunit 2)
- CNP (2',3'-cyclic nucleotide 3' phosphodiesterase)
- AL121928.1
- NQO1 (NAD(P)H quinone dehydrogenase 1)
- PABPC4 (poly(A) binding protein cytoplasmic 4)
- PDCD4 (programmed cell death 4)
- MYL6 (myosin light chain 6)
- MARCHF6 (membrane associated ring-CH-type finger 6)
- POLR2L (RNA polymerase II, I and III subunit L)
- SLC25A36 (solute carrier family 25 member 36)
- SIAH2 (siah E3 ubiquitin protein ligase 2)
- KMT5A (lysine methyltransferase 5A)
- PSMB5 (proteasome 20S subunit beta 5)
- HNRNPDL (heterogeneous nuclear ribonucleoprotein D like)
- SEC23A (SEC23 homolog A, COPII component)
- RP11-468E2.1
- UBXN7 (UBX domain protein 7)
